Disease: lethal congenital contracture syndrome 5
Species: Rattus norvegicus
Database: Rat Genome Database disease ontology annotations
Description: A lethal congenital contracture syndrome characterized by decreased fetal movements, joint contractures, hypotonia, skeletal abnormalities with thin bones, and brain and retinal hemorrhages that has material basis in homozygous mutation in the DNM2 gene on chromosome 19p13.
Identifier: DOID:0061261
Synonyms: FETAL AKINESIA-CEREBRAL AND RETINAL HEMORRHAGE SYNDROME; LCCS5; lethal centronuclear myopathy, autosomal recessive
Parent terms: is a lethal congenital contracture syndrome
Evidence codes: ISO sequence orthology

Genes annotated directly (1):
- Dnm2 (dynamin 2): ISO from OMIM; ISO from ClinVar PMID:18414213
